microRNA set: FAM111A
Species: Homo sapiens
Database: miEAA, miRTarBase mature

microRNAs (1):
- hsa-miR-193b-3p
